GO term: transketolase or transaldolase activity
Species: Gallus gallus
Database: Gene Ontology annotations
Description: Catalysis of the transfer of an aldehyde or ketonic group from one compound (donor) to another (acceptor).
Identifier: GO:0016744
Synonyms: transferase activity, transferring aldehyde or ketonic groups
Parent terms: is a transferase activity
Child terms with annotated genes: acetolactate synthase activity (1); transaldolase activity (1); transketolase activity (1)
Aspect: molecular function
Evidence codes: IEA electronic annotation

Genes annotated directly (1):
- TKT (transketolase): enables, IEA

Further genes annotated to more specific terms (2):
ILVBL, TALDO1
